inositol trisphosphate phosphatase activity
Homo sapiens, miEAA, miRPathDB GO Molecular function mature

microRNAs (1):
hsa-miR-26b-5p
